Organism: Homo sapiens
Source: DISEASES (Jensen lab), knowledge channel; confidence from 1 to 5

Genes annotated directly (1):
- GJC2 (gap junction protein gamma 2): confidence 5, MedlinePlus

Term: hypomyelinating leukodystrophy 2
A hypomyelinating leukodystrophy characterized by autosomal recessive inheritance of nystagmus, impaired motor development, ataxia, choreoathetotic movements, dysarthria, and progressive spasticity that has material basis in homozygous or compound heterozygous mutation in the GJC2 gene on chromosome 1q42.
Identifier: DOID:0060787
Synonyms: HLD2; Pelizaeus-Merzbacher-Like disease, 1; Pelizaeus-Merzbacher-like disease due to GJC2 mutation; PMLD1
Parent terms: is a autosomal recessive disease; is a hypomyelinating leukodystrophy
